Relations of Homo sapiens STKLD1 in curated interaction databases, through Pathway Commons

STKLD1 interacts with IMPDH2 (BioGRID) [PMID 26344197]; LIG1 (BioGRID) [PMID 26344197]; NCBP1 (BioGRID) [PMID 26344197]; PSMC3 (BioGRID) [PMID 26186194, 28514442, 33961781]; PSMD12 (BioGRID) [PMID 28514442, 33961781].